Organism: Homo sapiens
Source: miEAA, NPInter precursor

microRNAs (1):
hsa-mir-137

microRNA set: RP11-864G5.3
